Drug targets in DrugBank (Homo sapiens), target genes, then the drug

DRD2: Docarpamine
DRD2: Dopexamine
DRD2: Eticlopride
DRD2, CACNG1, HTR2A: Fluspirilene
DRD2, ACHE: Itopride
DRD2: JNJ-37822681
DRD2, TACR1, OPRM1, HTR2A, CHRM1, BCHE, HTR3A, SLC6A2, OPRD1, HTR1A, CHRNA7, OPRK1, GRIN3A, NOS1: Ketamine
DRD2, HTR2A, GRIA1, GABRA1, ADORA2A, SCN11A, HTR3A, ADRB1, ADRA1A, ADRA2A, SCN1A, CACNA1E, DRD1, OPRK1, ADORA1, CHRNA1, HRH1: Lamotrigine
DRD2, HTR2A, DRD1, SLC6A4: Lumateperone
DRD2: Melperone
DRD2, GRIN1, CHRNA7, GABRA1, HTR3A: Memantine
DRD2, HTR2A: Mesoridazine
DRD2, MAOA, TAAR1, ADRA2C, SLC6A4, SLC18A1, ADRA1B, SLC18A2, ADRA2B, SLC6A2, ADRA2A, SLC6A3, MAOB: Metamfetamine
DRD2: Nemonapride
DRD2: PF-00217830
DRD2: Perazine
DRD2, DRD1, CALM1: Perphenazine
DRD2, DRD4, DRD1, DRD5: Phenyltoloxamine
DRD2: Piperacetazine
DRD2: Pridopidine
DRD2, DRD1: Quinagolide
DRD2, INSR: Raclopride
DRD2, GRIN3A: Rolicyclidine
DRD2, DRD1: S-Apomorphine
DRD2, SLC18A2: Tetrabenazine
DRD2, DRD1: Tetrahydropalmatine
DRD2: Thiethylperazine
DRD2, HTR2A, DRD1: Thiothixene
DRD2: Trimethobenzamide
DRD2, HTR2A: YKP-1358
DRD2, HTR2A, DRD1: Zicronapine
DRD3, DRD2: AS-8112
DRD3, DRD2: Azaperone
DRD3, DRD2, HTR2A: Blonanserin
DRD3, HTR1A, DRD2, HTR2A, CHRM2, DRD1, CHRM3, CHRM1, CHRM4, CHRM5, HRH1: Chlorprothixene
DRD3, HTR2B, DRD2, HTR7, DRD1: Dihydro-alpha-ergocryptine
DRD3, DRD2: Domperidone
DRD3, DRD2: Dordaviprone
DRD3, DRD2, DRD4, DRD1, DRD5: Levodopa
DRD3, DRD2, CHRM1: Norclozapine
